# BMP Signalling Pathway

Organism: Homo sapiens
Source: Harmonizome dataset HumanCyc Pathways
Set type: pathway
Association: protein-pathway associations from curated pathways
Measurement: association by literature curation

A series of molecular signals initiated by the binding of a member of the BMP (bone morphogenetic protein) family to a receptor on the surface of a target cell, and ending with regulation of a downstream cellular process, e.g. transcription. (Gene Ontology, GO_0030509)

Genes (8):
UBE2D3 ACVR2A SMAD4 SKI UBE2D1 ZFYVE16 BMPR1B BMP2
